Organism: Mus musculus
Source: Alliance of Genome Resources disease annotations
Evidence codes: IEA electronic annotation

Associated genes (3):
- Atp5mc2 (ATP synthase membrane subunit c locus 2): implicated via orthology, IEA based on ATPsynC (Dme)
- Atp5mc3 (ATP synthase membrane subunit c locus 3): implicated via orthology, IEA based on ATPsynC (Dme)
- Atp5mc1 (ATP synthase membrane subunit c locus 1): implicated via orthology, IEA based on ATPsynC (Dme)

Further genes annotated to more specific terms (7):
- Atp5f1a (ATP synthase F1 subunit alpha)
- Atp5f1d (ATP synthase F1 subunit delta)
- Atp5f1e (ATP synthase F1 subunit epsilon)
- Atp5mk (ATP synthase membrane subunit k)
- Atp5po (ATP synthase peripheral stalk subunit OSCP)
- Atpaf2
- Tmem70 (transmembrane protein 70)

Disease: mitochondrial complex V (ATP synthase) deficiency
A mitochondrial metabolism disease characterized by impaired function of one or more of the proteins making up the mitochondrial proton-transporting ATP synthase complex.
Identifier: DOID:0111143
Parent terms: is a mitochondrial metabolism disease
Child terms with annotated genes: mitochondrial complex V (ATP synthase) deficiency nuclear type 1 (1); mitochondrial complex V (ATP synthase) deficiency nuclear type 2 (1); mitochondrial complex V (ATP synthase) deficiency nuclear type 3 (1); mitochondrial complex V (ATP synthase) deficiency nuclear type 4 (1); mitochondrial complex V (ATP synthase) deficiency nuclear type 5 (1); mitochondrial complex V (ATP synthase) deficiency nuclear type 7 (1); mitochondrial complex V (ATP synthase) deficiency nuclear type 6 (1)
